GO term: stereocilium bundle
Species: Canis lupus familiaris
Database: Gene Ontology annotations
Description: A bundle of cross-linked stereocilia, arranged around a kinocilium on the apical surface of a sensory hair cell (e.g. a neuromast, auditory or vestibular hair cell). Stereocilium bundles act as mechanosensory organelles by responding to fluid motion or fluid pressure changes.
Identifier: GO:0032421
Synonyms: stereocilia bundle
Parent terms: is a cluster of actin-based cell projections
Child terms with annotated genes: stereocilia coupling link (5); stereocilium (43); kinocilium (8)
Aspect: cellular component
Evidence codes: IEA electronic annotation

Genes annotated directly (3):
- CLRN2 (clarin 2): located in, IEA
- WHRN (whirlin): located in, IEA
- TRPA1 (transient receptor potential cation channel subfamily A member 1): located in, IEA

Further genes annotated to more specific terms (47):
- TSPEAR (thrombospondin type laminin G domain and EAR repeats)
- A0A8I3MRH0
- PLS1 (plastin 1)
- USH2A (usherin)
- PKHD1L1 (PKHD1 like 1)
- ADGRV1 (adhesion G protein-coupled receptor V1)
- KNCN (kinocilin)
- RSPH9 (radial spoke head component 9)
- MYO3A (myosin IIIA)
- RHOC (ras homolog family member C)
- RIPOR2 (RHO family interacting cell polarization regulator 2)
- NHERF1 (NHERF family PDZ scaffold protein 1)
- PTPRQ (protein tyrosine phosphatase receptor type Q)
- ATP8B1 (ATPase phospholipid transporting 8B1)
- TMC1 (transmembrane channel like 1)
- CDC14A (cell division cycle 14A)
- CEACAM16 (CEA cell adhesion molecule 16, tectorial membrane component)
- CLRN1 (clarin 1)
- MORN4 (MORN repeat containing 4)
- DIAPH3 (diaphanous related formin 3)
- MPP1 (MAGUK p55 scaffold protein 1)
- GRXCR1 (glutaredoxin and cysteine rich domain containing 1)
- ESPNL (espin like)
- IFT20 (intraflagellar transport 20)
- MYO1C (myosin IC)
- USH1C (USH1 protein network component harmonin)
- ADCY6 (adenylate cyclase 6)
- STX4 (syntaxin 4)
- TPRN (taperin)
- GRXCR2 (glutaredoxin and cysteine rich domain containing 2)
- BBS2 (Bardet-Biedl syndrome 2)
- EPS8 (EGFR pathway substrate 8, signaling adaptor)
- PDZD7 (PDZ domain containing 7)
- MYO3B (myosin IIIB)
- MKKS (MKKS centrosomal shuttling protein)
- FCHSD2 (FCH and double SH3 domains 2)
- PCDH15 (protocadherin related 15)
- MYO7A (myosin VIIA)
- EPS8L2 (EPS8 signaling adaptor L2)
- STRC (stereocilin)
- TMC2 (transmembrane channel like 2)
- PJVK (pejvakin)
- DCDC2 (doublecortin domain containing 2)
- CIB2 (calcium and integrin binding family member 2)
- FSCN2 (fascin actin-bundling protein 2, retinal)
- TWF2 (twinfilin actin binding protein 2)
- ESPN (espin)
